Premature Osteoarthritis
Homo sapiens, Harmonizome dataset DisGeNET Gene-Disease Associations

Link: https://www.disgenet.org/browser/0/1/0/C1835121
Set type: disease
Association: gene-disease associations curated from genetic association studies
Measurement: genetic association by data aggregation from genome-wide association and other genetic association studies

Genes (8):
- ACAN (aggrecan)
- CASR (calcium sensing receptor)
- COL11A2 (collagen type XI alpha 2 chain)
- COL1A1 (collagen type I alpha 1 chain)
- COL2A1 (collagen type II alpha 1 chain)
- FBN1 (fibrillin 1)
- HFE (homeostatic iron regulator)
- MATN3 (matrilin 3)
